# SCMH1 (Scm polycomb group protein homolog 1)

Organism: Homo sapiens
Source: ChEA3 tissue library, pancreas
Content: genes co-expressed with the factor in samples of this tissue

Co-expressed genes (300):
NCOA1 LATS1 SIK3 CRTC3 RPRD2 BCL6 WAC IKZF4 CLIP3 SMG7 VEZF1 AFF1 EIF4ENIF1 ASH1L ELL2 HIVEP2 KCND3 ATXN7 TMOD1 KLF7 SEC24B ZNF275 SLC25A44 GATAD2B TAB2
SETBP1 SPEN NUP214 TOX IDS EP300 MFSD6 STXBP1 BRAF YLPM1 ARMCX4 SYN1 PHF21A MAP2 GPR75 OTUD4 PRDM2 CACNA1C MARF1 PBX3 PCDHGB3 ATOSA MAMLD1 SPRED3 CEP68
NAV1 MAP1B PER3 C3orf49 USP30 VPS39 RP11-927P21.12 CCSER2 OR2A7 ARHGEF12 ANKRD17 SOS1 SH3BP5 RP11-274B21.1 PCDHGA7 FRY HIVEP1 RAB36 ATF7 SYNJ1 ETV6 BCOR KMT2C TP53INP2 ZNF641
FAM167A NFASC BICRAL GRIK5 SETD2 CREB3L2 USF3 SOX5 CDK5R2 TRIM33 LRRC4 BRD10 RUNX1T1 FOXN3 PLET1 RGS7 PIAS1 MEF2A ZBTB21 NCOA6 MORF4L1P1 C1QTNF3-AMACR DCAF10 SEC24D COBLL1
ZBTB4 UBQLN2 ZNF175 RP11-803B1.2 CACNA2D2 FCF1P4 GNAO1 ABLIM1 RP1-130L23.1 FBXO42 CYP2C8 NUDT3 INVS AAK1 ZDHHC14 BCL9 MTSS1 CTD-2339M3.1 STARD13 CYB5D1 RBBP6 DAO ZFP28 GPRIN3 GABRB2
VAMP2 DNAJC19P5 FYCO1 MTF1 CHD2 GPR135 ATP6V0A1 MAST4 RNF150 ENAM DSCAM KANSL1 CNOT4 POGZ PCLO RIPK1 PDS5B PXK MTCO3P2 RP11-359I18.1 RFX7 RALGPS1 OCLM CIR1P2 RAPGEF4
ZFP3 DTNA SPATA13 NMNAT2 SERTM1 HECTD4 CACNB2 ANKH LONRF2 NR2C2 MAN2A2 NLRP11 KIAA0319 ZNF746 RP11-548H18.2 NPM1P30 RP11-1113L8.6 TET2 EPB41L3 GLIS3 RP11-571F15.2 NR3C2 RP11-640N20.5 SNED1 USP2
FRS2 RP11-392A14.9 MTND5P2 FOXO1 MASP2 RP11-332O19.2 PCM1 MTND5P26 TPM3P1 IQSEC3 PTH2R CCDC149 PCDHB4 TBC1D22B RAB27A PCDHA5 CCNI HYDIN2 KAT6A PDZD8 PGR RP11-382B18.5 SIMC1 MBNL2 LRRC37A3
RP3-425C14.6 AC006133.3 HIPK2 CBLB PER2 DENND4A MTND2P2 BEND7 ZC3H6 SCAF4 PDE8A PSMD8P1 ZCCHC14 RPL12P20 RP11-82O19.2 REV3L MTMR3 RP11-289A15.1 TACC1 AC004022.8 RPL36AP33 PITRM1 ZNF571 GGA2 RP11-759A9.2
GRIA3 ZZEF1 WDR19 RFKP1 ODAD4 UBE2D3 OLA1P1 SEPTIN3 MTCYBP3 DNAJC19P1 ST8SIA3 ARID1B KCNAB1 RP11-427P5.3 CACNA1D HS6ST3 GNAQ IL7 AIG1P1 KAT6B KB-1907C4.2 RP1-37N7.6 NUTM2HP WDFY3 PI4KB
EIF4E3 BACE1 NIPBL MTND4LP21 APC PALLD KCTD9P5 GLI3 PHF8 EEF1B2P7 SATB1 FOXJ3 PCDHB16 PRR14L TENM1 POM121C RP11-328C8.2 MTND1P11 UTP3 ITSN2 SLC5A1 KMT2A MTND4LP22 FBXO25 HMGB3P7
ANKHD1 ASB14 JMJD1C MTCO1P11 CAMK2N2 TBC1D30 LRRTM2 FNIP2 MAP3K2 CHD3 RP11-6L6.2 SIDT1 CTXND1 ZNF462 IKZF5 AC012513.4 FKBP5 EIF3LP3 HLF POU2AF3 ASB15 BACH2 AFF4 EZH1 RLIMP1
